GO term: neural retina development
Species: Bos taurus
Database: Gene Ontology annotations
Description: The progression of the neural retina over time from its initial formation to the mature structure. The neural retina is the part of the retina that contains neurons and photoreceptor cells.
Identifier: GO:0003407
Parent terms: is a animal gross anatomical part developmental process; part of retina development in camera-type eye
Child terms with annotated genes: retina layer formation (8); amacrine cell differentiation (3); retinal bipolar neuron differentiation (1); camera-type eye photoreceptor cell differentiation (8)
Aspect: biological process
Evidence codes: IEA electronic annotation; ISS sequence or structural similarity

Genes annotated directly (1):
- GPM6A (glycoprotein M6A): involved in, ISS

Genes annotated directly: involved in, IEA (4):
ACTL6A, ATOH7, SMARCA4, SMARCD3

Further genes annotated to more specific terms (18):
- CALB1 (calbindin 1)
- CRB2 (crumbs cell polarity complex component 2)
- HIPK2 (homeodomain interacting protein kinase 2)
- MEGF11 (multiple EGF like domains 11)
- NEUROD1 (neuronal differentiation 1)
- NEUROD4 (neuronal differentiation 4)
- NRL (neural retina leucine zipper)
- PROM1 (prominin 1)
- PTF1A (pancreas associated transcription factor 1a)
- PTPRM (protein tyrosine phosphatase receptor type M)
- RORB (RAR related orphan receptor B)
- RP1 (RP1 axonemal microtubule associated)
- RS1 (retinoschisin 1)
- SAMD7 (sterile alpha motif domain containing 7)
- SDK2 (sidekick cell adhesion molecule 2)
- THY1 (Thy-1 cell surface antigen)
- TSPAN12 (tetraspanin 12)
- ZHX2 (zinc fingers and homeoboxes 2)
